Organism: Nakaseomyces glabratus CBS 138
Source: Gene Ontology annotations
Aspect: biological process
Evidence codes: IEA electronic annotation

Genes annotated directly (1):
- VIP1: acts upstream of or within, IEA

Further genes annotated to more specific terms (2):
INO2, INO4

GO term: inositol metabolic process
The chemical reactions and pathways involving inositol, 1,2,3,4,5,6-cyclohexanehexol, a growth factor for animals and microorganisms.
Identifier: GO:0006020
Synonyms: inositol metabolism; vitamin Bh metabolic process; vitamin Bh metabolism
Parent terms: is a polyol metabolic process
Child terms with annotated genes: inositol biosynthetic process (2)
